Organism: Homo sapiens
Source: Enrichr library GTEx Tissues V8 2023
Set type: genes expressed above or below average in a tissue or tissue sample
Resource: https://gtexportal.org/home/

Up-regulated or higher (100):
ADCY4 MOCS1 GABRE BMP6 AGTR1 MEOX1 SEMA3G ARHGEF15 ZBED3 AFAP1L1 EBF3 KCTD12 ADAMTS5 UVRAG ELMOD3 MAN1A1 CILP TIMP3 PLIN4 FABP4 GSN PLIN1 ZNF366 HTR1F GALNT15
ITGB1BP1 ADRA2A TGFBR3 BNIP3L GFRAL VKORC1L1 ANGPT4 TIMP4 MMP3 C19orf12 AQP7 AVPR2 CIDEC RNF125 ADIPOQ DOCK11 MMRN2 STAT5A CLEC3B LRRC8C VWF CD36 PDE3B LIPE ADGRL4
SLC19A3 SYNE3 SERPINF1 SIK2 SASH1 GPR146 GHR STEAP4 SRPX2 NMT2 FZD4 NEDD9 LHX6 HEBP2 ACO1 ARHGAP20 ITIH5 CPM PNPLA2 GGT5 AIFM2 PPARG INHBB CNOT8 ADH1B
GPD1 FGD5 ANGPTL4 TNMD APOLD1 CD248 ACKR2 SMIM3 TACR1 CD300LG CFD PLXNA4 LVRN FAM124B RAMP2 PHLDB1 RAI2 ACER2 PECAM1 TMEM132C ACVR1C S1PR1 LEP EBF1 APOL3

Gene list: Adipose - Subcutaneous Male 40-49
